# Breast_Hedenfalk03_38gene_down_subsetBRCAx

Organism: Homo sapiens
Source: GeneSigDB
Tissue: Breast
Study organism: Human
Platform: Custom cDNA Array
Source paper: PMID 12610208, Figure1-21

Down-regulated in one group (A) of BRCAx tumors (familial non-BRCA1/BRCA2 breast cancer)  compared to a second BRCAx group (B)

Genes (28):
- ADGRL3 (adhesion G protein-coupled receptor L3)
- AFDN (afadin, adherens junction formation factor)
- ARHGEF7 (Rho guanine nucleotide exchange factor 7)
- CASP8AP2 (caspase 8 associated protein 2)
- CEPT1 (choline/ethanolamine phosphotransferase 1)
- DLEU2 (deleted in lymphocytic leukemia 2)
- EHD1 (EH domain containing 1)
- EP300 (EP300 lysine acetyltransferase)
- EVI5 (ecotropic viral integration site 5)
- FGFR1OP2 (FGFR1 oncogene partner 2)
- FKBP8 (FKBP prolyl isomerase 8)
- FTCD (formimidoyltransferase cyclodeaminase)
- HPS5 (HPS5 biogenesis of lysosomal organelles complex 2 subunit 2)
- HUWE1 (HECT, UBA and WWE domain containing E3 ubiquitin protein ligase 1)
- MDM2 (MDM2 proto-oncogene)
- METAP2 (methionyl aminopeptidase 2)
- NAP1L1 (nucleosome assembly protein 1 like 1)
- OCIAD1 (OCIA domain containing 1)
- PPHLN1 (periphilin 1)
- PRPF6 (pre-mRNA processing factor 6)
- RP11-645C24.1
- SLC38A2 (solute carrier family 38 member 2)
- SRSF11 (serine and arginine rich splicing factor 11)
- SVIL (supervillin)
- SYNCRIP (synaptotagmin binding cytoplasmic RNA interacting protein)
- TNFRSF10B (TNF receptor superfamily member 10b)
- TNPO2 (transportin 2)
- ZNF83 (zinc finger protein 83)
